spliceosomal complex assembly
Dictyostelium discoideum, Gene Ontology annotations

The aggregation, arrangement and bonding together of a spliceosomal complex, a ribonucleoprotein apparatus that catalyzes nuclear mRNA splicing via transesterification reactions.

Identifier: GO:0000245
Parent terms: is a protein-RNA complex assembly; part of mRNA splicing, via spliceosome
Child terms with annotated genes: mRNA splice site recognition (4); U2-type prespliceosome assembly (2)
Aspect: biological process
Evidence codes: IBA biological aspect of ancestor; IEA electronic annotation; ISS sequence or structural similarity

Genes annotated directly (5):
- DDB_G0278819 (HAT repeat-containing protein): involved in, ISS; IBA
- sf3b1 (HEAT repeat-containing protein): acts upstream of or within, ISS | involved in, IEA; IBA
- sky1 (SRPK family protein kinase): involved in, IBA
- u2af2 (RNA recognition motif-containing protein RRM): involved in, IBA
- usp39 (SAP DNA-binding domain-containing protein): involved in, IEA; IBA

Further genes annotated to more specific terms (6):
crop, DDB_G0289547, isy1, prpf39, sf3a2, snrpC
